Compound: TPKI-16
Species: Homo sapiens
Database: Probes & Drugs

Targets (5):
- ERBB3 (erb-b2 receptor tyrosine kinase 3): inhibitor; biochemical pActivity 5.86
- GRK2 (G protein-coupled receptor kinase 2): inhibitor; biochemical pActivity 5.75
- MAP2K1 (mitogen-activated protein kinase kinase 1): inhibitor; biochemical pActivity 7.91
- MAP2K2 (mitogen-activated protein kinase kinase 2): inhibitor; biochemical pActivity 7.83
- NQO2 (N-ribosyldihydronicotinamide:quinone dehydrogenase 2): inhibitor; biochemical pActivity 6.17
